# prostanoid metabolic process

Organism: Canis lupus familiaris
Source: Gene Ontology annotations
Aspect: biological process
Evidence codes: IEA electronic annotation

The chemical reactions and pathways involving prostanoids, any compound based on or derived from the prostanoate structure.

Genes annotated directly (1):
- MGST3 (microsomal glutathione S-transferase 3): involved in, IEA

Further genes annotated to more specific terms (18):
AKR1C3, CES2, DAGLB, HPGD, HPGDS, MIF, PLA2G10, PRXL2B, PTGDS, PTGES, PTGES2, PTGIS, PTGR1, PTGR2, PTGS1, PTGS2, TBXAS1, TNFRSF1A

Identifier: GO:0006692
Synonyms: prostanoid metabolism
Parent terms: is a icosanoid metabolic process; is a unsaturated fatty acid metabolic process
Child terms with annotated genes: prostaglandin metabolic process (18); prostanoid biosynthetic process (11)
